Set: aph1b
Organism: Homo sapiens
Source: Harmonizome dataset GeneRIF Biological Term Annotations
Set type: biological term
Association: gene-biological term associations from literature-supported statements describing functions of genes
Measurement: association by literature curation
APH1B gamma secretase subunit. This gene encodes a multi-pass transmembrane protein that is a functional component of the gamma-secretase complex, which also contains presenilin and nicastrin. This protein represents a stabilizing cofactor for the presenilin holoprotein in the complex. The gamma-secretase complex catalyzes the cleavage of integral proteins such as notch receptors and beta-amyloid precursor protein. [provided by RefSeq, Sep 2011] (NCBI Entrez Gene Database, 83464)

Genes (5):
- APH1A (aph-1A gamma-secretase subunit)
- APH1B (aph-1B gamma-secretase subunit)
- APOE (apolipoprotein E)
- PSEN1 (presenilin 1)
- PSEN2 (presenilin 2)
